# 18410693-TableS10

Organism: Homo sapiens
Source: Harmonizome dataset GeneSigDB Published Gene Signatures
Set type: PubMedID
Association: gene-PubMedID associations by PubMedID of publication reporting gene signature
Measurement: association by data aggregation

Genes (76):
ACAD8, ALOX5AP, ANKS1B, APBB2, ARHGAP45, ARPC5, ATP6AP2, BACH2, BANK1, BLK, BTBD6, CCDC81, CD58, CD99, CIRBP, CMTM3, CMTM8, DDX54, DESI2, EAF2, EVI2A, FAM3C, FAT1, FKBP5, FLI1,
FNBP1, GLDC, GNAQ, GNPTAB, GOLGA3, HIP1R, HMX2, HTRA3, IGSF3, IRAG2, IRF4, ITM2B, KANK1, KIAA0040, LRRC15, MAPKAPK2, MELTF, MERTK, MME, MPP7, MSN, MTCL1, NCAPD3, NID2, PARP1,
PBX1, PHACTR3, PITPNC1, PLEKHF2, PNP, PRR5, PTBP2, QRSL1, RASA2, RNF144B, SAMD4A, SERINC4, SLAMF1, SLC27A2, SORBS1, SS18L2, SUSD6, SYNPO, SYT1, TMEM131L, TMEM183A, TSPAN17, VPS26B, WNT16, ZBTB18,
ZNF618

Study: PMID:18410693
Link: http://genesigdb.org/genesigdb/signaturedetail.jsp?signatureId=18410693-TableS10
